Compounds and their targets, DGIdb
Organism: Homo sapiens
Each line gives the genes, then the name.

NOTCH1 (inhibitor; GuideToPharmacology) -> IMR-1
NOTCH3 (antibody, inhibitor; CIViC, ChEMBL, GuideToPharmacology, TTD, TdgClinicalTrial); NOTCH2 (antibody, inhibitor; CGI, ChEMBL, GuideToPharmacology, TTD, TdgClinicalTrial) -> TAREXTUMAB
NOX1 (DTC) -> TCMDC-125505
NOX4 (inhibitor; GuideToPharmacology) -> COMPOUND 87 [PMID: 20942471]
NOX4 (inhibitor; GuideToPharmacology); NOX1 (inhibitor; GuideToPharmacology); CYBB (inhibitor; GuideToPharmacology) -> GKT136901
NPBWR1 (agonist; GuideToPharmacology) -> DES-BR-NEUROPEPTIDE B-29
NPBWR1 (agonist; GuideToPharmacology) -> DES-BR-NEUROPEPTIDE B-23
NPBWR1 (agonist; GuideToPharmacology) -> AVA5
NPBWR1 (agonist; GuideToPharmacology) -> AVA3
NPBWR1 (agonist; GuideToPharmacology) -> [125I][TYR11]DES-BR-NPB-23
NPBWR1 (agonist; GuideToPharmacology); NPBWR2 (agonist; GuideToPharmacology) -> NEUROPEPTIDE B-29
NPBWR1 (agonist; GuideToPharmacology); NPBWR2 (agonist; GuideToPharmacology) -> [125I]NPW-23 (HUMAN)
NPBWR1 (agonist; GuideToPharmacology); NPBWR2 (agonist; GuideToPharmacology) -> NEUROPEPTIDE W-30
NPBWR1 (agonist; GuideToPharmacology); NPBWR2 (agonist; GuideToPharmacology) -> NEUROPEPTIDE W-23
NPBWR2 (agonist; GuideToPharmacology) -> NEUROPEPTIDE B-23
NPC1 (DTC) -> GNF-PF-2895
NPC1 (DTC) -> NSC-164459
NPC1 (DTC) -> TCMDC-125322
NPC1 (DTC) -> CHOLESTAN-3BETA,5ALPHA,6BETA-TRIOL
NPC1 (DTC) -> BENZALDEHYDE O-4-METHOXYPHENYLCARBAMOYL OXIME
NPC1 (DTC); ATAD5 (DTC); RAB9A (DTC) -> DNDI1417263
NPC1 (DTC); MAPT (DTC); EHMT2 (DTC) -> DNDI1417111
NPC1 (DTC); NFE2L2 (DTC) -> GNF-PF-1737
NPC1 (DTC); NFE2L2 (DTC) -> GNF-PF-2588
NPC1 (DTC); RAB9A (DTC) -> TCMDC-125353
NPC1 (DTC); RAB9A (DTC) -> NSC-44661
NPC1 (DTC); RAB9A (DTC) -> SJ000201287
NPC1 (DTC); RAB9A (DTC) -> DNDI1417024
NPC1 (DTC); RAB9A (DTC); AGTR1 (DTC) -> GNF-PF-2307
NPC1 (DTC); RAB9A (DTC); ATAD5 (DTC) -> DNDI1417013
NPC1L1 (TdgClinicalTrial); SOAT1 (TdgClinicalTrial) -> EMZETIBE
NPC1L1 (inhibitor; ChEMBL, GuideToPharmacology, TEND, TTD, TdgClinicalTrial); SLCO1B1 (PharmGKB); NPSR1 (DTC) -> EZETIMIBE
NPEPPS (inhibitor; GuideToPharmacology) -> ANTAQ
NPFFR1 (DTC); NPFFR2 (DTC); KISS1R (agonist; GuideToPharmacology) -> KISSPEPTIN-10
NPFFR1 (agonist; GuideToPharmacology) -> [125I]1DME
NPFFR1 (agonist; GuideToPharmacology) -> [125I]Y-RFRP-3
NPFFR1 (agonist; GuideToPharmacology) -> [3H]NPVF
NPFFR1 (agonist; GuideToPharmacology); NPFFR2 (agonist; GuideToPharmacology) -> 1DME
NPFFR1 (agonist; GuideToPharmacology); NPFFR2 (agonist; GuideToPharmacology) -> EFWSLAAPQRF-NH2
NPFFR1 (agonist; GuideToPharmacology); NPFFR2 (agonist; GuideToPharmacology) -> NEUROPEPTIDE FF
